primary ciliary dyskinesia 53
Xenopus tropicalis, Alliance of Genome Resources disease annotations

A primary ciliary dyskinesia characterized by randomization of the left-right body asymmetry and respiratory symptoms that has material basis in homozygous mutation in the CLXN gene on chromosome 8q11.

Identifier: DOID:0070766
Synonyms: CILD53
Parent terms: is a autosomal recessive disease; is a primary ciliary dyskinesia
Evidence codes: IEA electronic annotation

Associated genes (1):
- clxn (calaxin): implicated via orthology, IEA based on CLXN (Hsa)
